Organism: Homo sapiens
Source: Harmonizome dataset Pathway Commons Protein-Protein Interactions
Set type: interacting protein
Association: protein-protein associations from low-throughput or high-throughput protein-protein interaction data
Measurement: association by data aggregation

Genes (71):
AHDC1, ALYREF, BPTF, BRWD1, CBX6, CENPV, CEP135, CEP350, CHAF1A, CIAO1, CIAO2B, DACT1, DCAF12L2, DNMT1, ELP1, ELP2, ELP3, ELP5, ELP6, ERCC6L2, ESF1, GNL3, H1-10, H1-2, H1-4,
H2AC4, H2BC3, H3-4, H3C15, H3C2, H4C6, HINFP, HNF4A, IGF2BP1, IGF2BP2, IGF2BP3, ILF2, ILF3, KHDRBS1, KIF20B, KNL1, KRI1, LAS1L, LTV1, MAPK14, MMS19, MOV10, NCOR2, NOA1, NUCLEOLIN,
NUMA1, PABPC1, PHC2, POLR2A, PPP1CC, PPP1R3A, RAD17, RING1, RNF2, RTL9, SCML2, SRP68, SSB, TOPAZ1, UBC, UBE2O, ULK2, YBX1, ZMYM4, ZNF33A, ZNF33B

Set: ELP4
elongator acetyltransferase complex subunit 4. This gene encodes a component of the six subunit elongator complex, a histone acetyltransferase complex that associates directly with RNA polymerase II during transcriptional elongation. The human gene can partially complement sensitivity phenotypes of yeast ELP4 deletion mutants. This gene has also been associated with Rolandic epilepsy. Alternative splicing results in multiple transcript variants. [provided by RefSeq, Dec 2013] (NCBI Entrez Gene Database, 26610)
Link: http://www.ncbi.nlm.nih.gov/gene/26610
